# PMC4562315 F2

Organism: Homo sapiens
Source: Enrichr library PFOCR Pathways 2023
Set type: genes read from a pathway figure of a published paper
Resource: https://pfocr.wikipathways.org/

Genes (12):
LATS1, VGLL4, MST1, TRIO, TAFAZZIN, LATS2, RHO, APC, DICER1, PTEN, AMOT, SCRIB

Study: PMC4562315
